Organism: Homo sapiens
Source: miEAA, miRBase Seed family mature

microRNAs (2):
hsa-miR-4464, hsa-miR-4748

microRNA set: AGGUUUG
